septopallidal shell area
Mus musculus, Enrichr library Allen Brain Atlas

Set type: genes expressed above or below the brain average in a brain structure
Resource: http://www.brain-map.org/

Up-regulated or higher (301):
Aarsd1, Actn1, Acy1, Adam12, Adamts18, Adcy5, Adora2a, Akap1, Alcam, Aldh1b1, Alppl2, Apex2, Arhgap28, Arl6, Arpc1a, Arx, ATP5J2-PTCD1, Bbs10, Bcl11b, Bhlhb9, Bpifa1, C11ORF96, C14ORF80, C17ORF58, C1qtnf3,
C20ORF195, C20ORF27, C2cd2l, C2ORF44, C4ORF29, Ca11, Ca12, Cacna2d3, Cacng4, Carhsp1, Cartpt, Cbr3, Ccdc146, Ccn4, Ccs, Cd1d1, Cd4, Cdc42ep3, Cdhr3, Cdo1, Cebpe, Chad, Chmp1b, Chmp2a, Chn2,
Chrm4, Chrna2, Chuk, Cinp, Clec4d, Clip4, Cnot6l, Cntrob, Col2a1, Col6a1, Col9a2, Cpne5, Cpsf3, Crisp2, Crybg3, Cyp26a1, CYP3A7, Cyria, Ddx5, Depdc7, Dgkb, Dguok, Dlx6, Dock10, Drd1,
Drd2, Drd3, Drd5, Dus4l, Dzip1l, Ebf4, Efhc2, Elmo1, Elmod1, Eno4, Erlin1, Ets2, Exosc5, Fgd6, Fhip2b, Filip1, Flrt3, Flt3l, Gabrg3, Gad1, Gad2, Galnt13, Gnal, Gnb4, Gng7,
Golga5, Gpank1, Gpbp1l1, Gpr149, Gpr6, Gpr83, Gpr88, Gprin3, Grk1, Grm3, Grm7, Gtf2h1, Gucy1a1, Gucy1b1, H2az2, Hirip3, Hoxa10, Hscb, Htr1b, Hyal2, Ift74, Igfbpl1, Inf2, Isl1, Isyna1,
Itgb1bp1, Ivns1abp, Kazn, Kcna4, Kcna5, Kcnab1, Kcnip2, Kcnj2, Kcnk2, Kcnq5, Khk, KIAA1462, Kiss1r, Klhl10, Klhl29, Klhl7, Kprp, Krt15, Lhx6, Lhx9, Lingo3, LOC646862, Lpl, Lrrc63, Lrrn3,
Lypd1, Man1a, Map2k1, Map6d1, Mbip, Mccc2, Mchr1, Meis2, MGC50722, Mmp7, Mn1, Morn1, Neto1, Nlrc5, Nr2c1, Nrg2, Nt5dc1, Ntn1, Ntrk1, Nup93, Oprk1, OR1I1, Or52i2, Osbpl8, Otof,
Pard3, Pcdh8, Pcdhb12, Pcdhga10, Pcdhga9, Pde10a, Pde4b, Pde7b, Pdyn, Peli1, Penk, Phka1, Phlda1, Pik3c2b, Pik3cg, Pitpnm2, Pkp4, Pla2g3, Plaa, Plp2, Pnma2, Pou2f3, Pou3f4, Ppp1r1b, Ppp1r2,
Ppp1r9a, Prkch, Prkd1, Ptges, Ptpn5, Pttg1ip, Rap2b, Rarb, Rasd2, Rasgrp2, Rcvrn, Rem2, Rgs2, Rgs20, Rgs9, Ric8b, Rnasel, Robo1, Rps6ka2, Rps6ka5, Rragd, Rtl3, S100pbp, Samd12, Scn10a,
Sema5b, Serpina9, Serpinb2, Sertad4, Sesn3, Sgcz, Sh2d5, Shkbp1, Sigirr, Slc17a8, Slc26a3, Slc35d3, Slc41a1, Slc5a11, Slmap, Smad4, Smc5, Smg5, Smpd3, Smtn, Sntg2, Snx25, Sox8, Spag11b, Spata13,
Spock3, Srsf7, Ssbp4, St8sia3, Stard5, Strn, Styxl2, Syde2, Sytl5, Tac1, Tacr1, Tatdn3, Tbc1d10c, Tbc1d16, Tbc1d8, Tbxa2r, Tcerg1l, Tesc, Tex22, Tgfbr1, Tmem131l, Tmem161b, Tmem88, Tmod1, Tmtc2,
Tomm70a, Tox4, Traip, Trerf1, Trhr, Troap, Tsc22d1, Unc79, Upb1, Usp50, Vav1, Washc1, Wdr17, Wfs1, Wnt16, Wnt2, Xpc, Ypel2, Zbtb20, Zbtb7b, Zfr, ZNF595, ZNF839, Zng1, Znrf1,
Zswim6

Down-regulated or lower (300):
Tmem216, Spns2, Lax1, Sstr5, Iqub, Lamp1, Pon2, Acox2, C4ORF22, Adcyap1, Tdp2, Gli2, Fam8a1, Nfic, Krt27, Prss56, Mrpl47, Cep350, Pigg, Ddx56, ZNF519, Ldhd, Anks1, C6ORF106, Mpp4,
Grm8, Txnrd3, Pard6a, Cubn, Mrps34, Tmc3, Nell1, Fam89a, Polr2a, Tsen2, Sack1e, Pklr, Yeats4, Itga1, Pnpla3, Magee2, Rusc2, Ninj2, C12ORF66, Kcnrg, Fbxo16, Lrrc23, Rnaseh1, C7ORF55, Pdlim4,
Vps13a, Msl1, Dars1, Sri, Angpt1, Bcap31, Soat2, Tulp4, Tpcn1, Mmaa, Dapk3, Ltbp3, Clk3, Vamp1, Sh2b2, Dok7, Rac3, Cep72, Spmip8, Cdh26, F2r, Ephb2, Lepr, Ypel4, Tspan8,
Limk1, Cryba1, Lat, Nox3, Cd83, Pakap, Ercc3, C16ORF90, Gpn1, Gtpbp3, Ddx59, Mrps2, Tle6, Nek3, Cpxcr1, Rbfa, Lyrm1, Slc2a2, Frmpd1, Elp4, Zfp609, Kcnn1, Inpp5e, Pcdhb6, Lig3,
Ubxn11, Poglut1, Flnb, Mpdz, Mastl, CXORF21, Gale, ZNF665, Fbln7, Stard10, Edem3, Map3k6, Coq3, Gdpd2, Spg11, Atp13a2, KIAA1522, Eml4, Samd15, Mybpc1, Slc2a6, G6pc3, Golt1a, Pdia4, Rdm1,
C2cd2, Nol10, Ephb3, Atmin, Lim2, Efemp1, Tbc1d25, Odf2, SERPINA3, Iho1, Klc2, Mbd1, Ctif, Bend6, Kif13b, Cdan1, St3gal6, Pla2g7, Dynlt5, Spa17, Aldh7a1, Htra2, Zcchc2, Foxr2, Slc22a4,
Ak8, Sele, Rigi, Armc3, Mrps18c, Lcn8, Gzmk, Cda, Crygc, Fstl3, Cpeb1, Uba3, Cdk14, Zbbx, Nif3l1, Nudt22, Gpr84, Stxbp1, Adipor2, Zyx, C11ORF74, Thsd4, Cxcl3, Yeats2, Gsdma,
Glb1, Arap1, Cars1, Lrrcc1, Rtp4, C2ORF72, Rnase6, Zkscan6, Prkaa1, Septin7, Cdk5rap2, Tbc1d1, Fads3, Nhlrc1, Spin4, Polr1c, Scel, Met, Cdr2, Shox2, Mapk13, Greb1, Drg2, Ncor2, Myo7a,
Dscam, Col12a1, Atp8a2, Snrnp25, Clasp1, Tmem150c, Rab11a, Marchf1, Fbln5, Sec24b, Nop10, Apba1, Rassf8, Ccdc78, Pepd, Hes2, Arfip1, C5ar1, Hdac7, P4ha2, Acaca, Tspo, Srpra, Zmat2, Ttll7,
Exosc4, KIAA1407, Fbxo27, Doc2a, Ascc3, Rora, Rpusd3, Adprhl1, Atp1a4, M6pr, Tymp, Pparg, Dhx29, Cstb, Acadvl, Scfd2, Nrn1, Adora1, Sash1, Hjurp, Wfdc8, Fsd1l, Nsrp1, Taf12, Sec24d,
Zbtb6, Nmnat1, Mast1, Pnpt1, Aifm3, Stk39, Gas6, Pirt, Ssu72, Lman2, Socs4, Amph, Tlr1, Tas1r2, Hdac1, Cps1, Nckipsd, Rtel1, Tns1, Snap91, Pappa2, Itpkb, Slc16a6, Airim, Hrh4,
Kdm4c, LOC100652824, Xpo4, Ankrd34c, Zkscan3, Gnptab, Zmat1, Crybb2, Cyp2s1, Kif2b, Zic3, Recql4, Vti1a, Insr, Mipol1, Tdrd9, Zbtb4, Cnmd, Prdx4, Tns2, Mrpl52, Odad4, Atp4a, Parp16, Zfp512
